Organism: Homo sapiens
Source: ChIP-Atlas target genes
Method: ChIP-seq peaks within 1 kb of the transcription start site, averaged over public experiments; at most 1,000 genes are listed

Genes ranked by mean peak score (1000):
CHMP4B, C19orf53, RPIA, ORMDL3, GTF2H4, BOD1, CCDC146, ATP5PO, WBP2, KBTBD6, SYNGR4, DDX23, PAFAH2, THRAP3, PEMT, HIKESHI, DNM1L, VPS50, HEPACAM2, ST3GAL2, WDPCP, MDH1, BUB3, RAB29, TMEM115,
CRTC2, TMTC3, CEP290, PES1, MED15, ZNF337, CLPB, IFRD2, CALCOCO1, SCNM1, LYSMD1, COX7C, NUDT13, ING3, CEP128, ADSS2, CLEC16A, SETMAR, TTC13, PHB1, GATB, NUDCD1, SLC35B4, RALBP1, SMARCAL1,
TMEM59, CALR3, C19orf44, FBXO48, APLF, DSTYK, GSPT1, ZNF749, CLP1, TFEB, FAM222A, NTAN1, BTRC, BUB1B, ZFYVE1, ZNF444, AP2S1, ZNF554, ZNF189, MRPL50, CHCHD3, UBQLN4, LAMTOR2, UNK, PPRC1,
AKIRIN2, TSC2, NTHL1, TRAPPC3, CTU1, QTRT2, CCDC191, LARS1, ITPR1, ZW10, ELOC, PGM2L1, RPP40, RPGRIP1L, FTO, EIF2S2, FASTKD1, TTC33, WASF1, CDC40, SLC38A9, TBX6, DYNC1I2, NPRL2, CYB561D2,
PNPLA6, TNFAIP1, IFT20, HSPH1, ZNF56P, MED27, ZFYVE28, CFAP99, C12orf43, PDE6D, COPS7B, LTA4H, BANP, NUP153, MAD2L1BP, EIF1B, SOX6, C11orf58, AHCYL2, TRAK2, STRADB, MPI, DESI2, ZNF225, PHF12,
ZNF224, TMEM160, ATP5MF-PTCD1, ATP5MF, LUC7L, DPM3, FEM1A, SLC38A7, WNK1, CNPY2, TMEM245, THYN1, ACAD8, RIC8B, MRPL24, TIMM21, FBXO15, CHCHD6, TSNAXIP1, RANBP10, ZDHHC14, RPL18A, REXO2, AHCTF1, SYMPK,
FOXA3, UBAC1, PHF13, COMMD9, VCPIP1, C8orf44-SGK3, KBTBD7, NOP14, GRK4, CSRNP2, TXNDC9, EIF5B, PANK3, PA2G4, ZCCHC8, SERPINI1, PDCD10, INVS, ERP44, MICOS13, HSD11B1L, BIRC5, SMIM13, MED11, ZNF268,
TMEM43, CHCHD4, WDR87, SIPA1L3, PHLPP1, OSCAR, NDUFA3, RPS13, PNKD, AAMP, WDFY2, IFTAP, SEL1L, SEC11C, ZSCAN22, NMT1, DCAKD, PSMD11, MARS1, ARHGAP9, GTPBP2, FAM185A, DFFA, USP48, PARP2,
ZNF169, RAB1A, UCKL1, SKP2, LMBRD2, STAU1, TM9SF4, B3GALNT2, LCORL, HSPA13, SIRT4, MTR, MITF, UBE2V1, DERL1, ZNF354A, CNIH4, FBXO46, PPP1R12B, CAPN10, DYNC2LI1, RPS26, RANGAP1, SNX17, EIF2B4,
CNOT1, VRK1, SLC4A2, CDK5, POLK, CERT1, TCEA2, SERBP1, USP35, KCTD21, SLC25A19, ATP5F1D, PCM1, RAB30, ZNF235, SNAPC3, VAPA, CIAO2A, VIPAS39, AHSA1, C1orf159, ABLIM2, PPP1R12C, MMACHC, CCDC163,
UBL7, RPS6KB2, ATG4C, CIC, ZFYVE19, DNAJC17, RIDA, POP1, UTP11, ZNF420, CCDC117, RPS3, ZNF691, IFT70A, HSCB, CHEK2, ZNF230, CCP110, SESN1, CEP57L1, TMEM69, GPBP1L1, ABCF2, RETSAT, POLR2E,
HBP1, RAB5C, UBR2, SCAMP4, ADAT3, UQCC4, SIRT2, NFKBIB, FIS1, GID4, ATPAF2, ESCO2, SCAF1, ZNF26, DNAJC18, RAD51B, BOLA1, ZSCAN32, ZNF174, CCDC77, STK25, PSMC4, DDX47, ZNF37A, METTL26,
GPANK1, CSNK2B, MGRN1, TMEM208, FBXL9P, VKORC1, PANK4, PEX26, SNX27, GDAP1, DDX49, COPE, ZNF277, DOCK4, N4BP2L2, ZNF25, L3MBTL2, FBXW11, TRAF7, CCDC150, TPGS1, BABAM1, SCAMP3, ZNF286A, AURKAIP1,
RABAC1, SUFU, ACTR1A, INTS9, HMBOX1, TFPT, PRPF31, PRCC, ZNF862, CNOT4, THOC6, HCFC1R1, MYL6B, GPR108, TMEM259, COA3, CNTD1, BET1, FBXO9, GEMIN6, ZNF782, ADAT1, JOSD2, CLDND1, INPP5B,
SNX16, RALGAPA2, GALM, TMEM186, PMM2, ZNF354B, AP2M1, MED24, GPT2, VPS41, ACP6, NICN1, ZNF226, NOS3, ESPL1, RTEL1, ZNF774, KAT7, FAM193A, MEX3A, LMNA, TMEM127, CIAO1, KATNAL1, VEZT,
FGD6, SLC37A3, ZNF2, ZNF527, BRMS1L, TSSC4, ZNF451, CDC6, RPTOR, RDH14, RPL15, NKIRAS1, SPC25, CTDP1, SUGP1, MAU2, ZNF221, ZNF628, FTL, HEXIM2, EXO1, ZNF45, ALG14, IFT70B, YWHAG,
CDK8, CLINT1, DTX2, HAUS6, TOR2A, ZUP1, PSMD3, FYCO1, ZNF605, ZNF180, ZNF317, ZNF417, ZNF32, RBL1, RBM6, TERF2, ZNF211, SSR2, ABCC5, TMEM102, WDR46, PFDN6, NAPB, TOGARAM1, KLHL28,
ZC3H11A, WDTC1, CWC22, TIMM13, DIMT1, C8orf76, PUS3, DDX25, ZNF529, MAF1, RAB1B, ZNF324B, GAPVD1, SMPD3, DGAT1, TSNAX, CREBL2, FCSK, MAX, DNAJA3, ASXL1, GTF2I, SYT5, MEA1, KLHDC3,
ZNF17, KANSL1, SF3B5, ZSWIM9, LIG1, CARS1, ADO, POLR1B, RBBP9, MRPL42, DHX33, EXOC4, TRMT1L, SWT1, NEDD8-MDP1, NEDD8, GMPR2, NUP205, TMEM33, NUMA1, LRTOMT, POGLUT2, BIVM, HIRIP3, PSMA2,
MRPL32, CEP97, ZNF331, TBC1D23, ELP6, DUS3L, SNIP1, RNF121, LOC100133315, ARMH3, SDCCAG8, CEP170, PPP1R7, PASK, FDPS, EIF3CL, EIF3C, RC3H2, ZNF133, RPP30, DPM2, ZNF567, ZNF283, JARID2, ZNF589,
VAMP7, ZFP1, ETFDH, C4orf46, MATCAP2, UBAP2, WRAP73, R3HCC1L, AFG1L, ZFP91, LPXN, PPIL2, LOC100289561, KIF20A, BRD8, MYBL1, ZMAT5, UQCR10, EDEM2, ZNF530, ZNFX1, CAPN15, EMSY, LETM1, IPO13,
RBL2, CPEB3, ZSCAN20, CTF1, CFL1, ZNF343, MRPS11, MRPL46, ZNF776, SAP30, LSM10, TMEM161A, CCDC90B, SCRIB, SMUG1, NFXL1, ZNF599, ZNF419, TIAL1, ACLY, SPDYE14, SPDYE10, MARCHF5, PIGU, IQGAP3,
TMEM258, FEN1, PTRHD1, CENPO, RAB8B, RPL8, KLHL24, PTCD3, POLR1A, TSACC, CCT3, SLC3A2, PPP6C, PPP1R13L, DNAJC28, CAND1, PRORP, PPP2R3C, RFX1, SF3B2, SERTAD3, ZNF571, ZNF540, UFD1, CDC45,
TTC1, CDK19, AMD1, WRNIP1, CC2D1A, BRME1, ZNF573, CALCOCO2, FNTB, STX4, WRAP53, TP53, POLR1G, PRIM1, PRKN, PACRG, UFSP2, ZNF148, LIN37, TRUB1, POLRMT, CSDE1, TMEM109, RNASEH2C, MXI1,
KBTBD8, XRRA1, SPCS2, SHPK, CTNS, TMED9, KAT2A, LRWD1, ALKBH4, DAAM1, LMAN2, SART1, THOC3, NOP16, HIGD2A, SMIM30, HSBP1, SLC7A6OS, PRMT7, ZNF219, MYORG, BICD2, CEP162, ABRAXAS2, GINS3,
ITCH, CANT1, ZDHHC16, EXOSC1, ZNF684, PRPF4, CDC26, ZNF546, KMT2B, DCTN2, IPO7, M6PR, KLRG1, NR6A1, GFUS, ARHGAP19, CCDC126, ZFR, UBXN4, ZRANB3, R3HDM1, SUCO, APH1A, DNAAF3, TRPC4AP,
DNM1, CIZ1, UBXN8, IFRD1, MRPL54, APBA3, AHCY, NFATC2IP, SH2D6, POLDIP3, FAM168A, NCOA3, MEN1, RNASEH2A, CCDC28A, NCLN, CBX1, TMOD3, TIMM22, HSP90B1, ZNF485, ABCB8, DNM2, XPOT, GMPPA,
TLE4, ZNF24, WDR81, ZNF473, VRK3, BDH2, CASTOR2, PHF23, SRPRB, BORCS7, CDC25A, RAB3C, ATL3, TOMM40, NDUFA2, IK, ZNF436, MTM1, ZBTB7A, GRWD1, JTB, HACE1, ERI3, PPP1R8, CLDN12,
AIRIM, MRPS16, ARL6, ZNF274, GGPS1, ARID4B, AMMECR1L, CBR4, PACC1, DNAJB12, ZNF425, ZNF398, HTRA2, SH2B1, TUFM, STARD10, WASHC3, ZGPAT, ARFRP1, NDUFAF5, ESF1, ZNF584, SNW1, SRCAP, LOC730183,
TFAP4, DMAC1, ZNF213, ZNF624, RBM5, PPME1, C2CD3, ITSN1, CRYZL1, ZNF416, ZNF552, MORF4L1, PLAA, IFT74, ZKSCAN5, TMED5, CCDC18, LRGUK, SEC61A1, MRPS22, SPECC1, PLEKHA1, ZNF565, PDIA5, ACBD5,
ZNF155, UCK1, WDR59, MVB12A, ZFP14, NUTM2E, SRRM2, CFDP1, PSMD10, ATG4A, GSTA4, MTRF1, WDCP, MCM3, BCORL1, ARPP19, ZNF284, EXOC6B, POC1A, RPS27A, CLHC1, MRTO4, EMC1, RPL23A, ZNF146,
UBE2H, AP5S1, DAZAP1, NUTF2, CENPT, DFFB, CEP104, POLE3, C9orf43, SNAPIN, NRDE2, MTF2, PPP2R5B, SPEF1, ZCWPW2, AZI2, ZNF84, SFXN5, GPKOW, SP4, ATP6V1F, NAT1, RPL6, SUCLG1, DCAF1,
RPLP2, NDUFB10, ZNF449, RAD51, ZNF460, KRR1, FAM53C, CDC25C, BBS9, PHACTR4, ZSCAN5A, CTIF, RPS28, NDUFA7, DPH2, HDAC8, SGF29, PRMT6, TARBP2, TOP3A, SMCR8, MON1A, METTL8, DCAF17, ZNF500,
ADCK1, POMGNT2, RDH11, GPD1L, ZNF891, ZNF10, RLIG1, KIAA1191, VASP, SPAST, ZNF8, NT5C3A, ZNF200, MRPL45, RPL7, RDH10, SESN2, TMEM214, TTLL4, COX14, DHX30, CDCA8, ZNF786, CC2D2B, PAPOLA,
TBC1D31, CMPK1, SYT3, BCKDK, GLO1, NAA38, CYB5D1, ZSCAN2, ZNF134, LRRC45, CENPX, PABPC1, ZNF181, NDUFV1, LLGL1, ATP13A2, CACNG7, ATP5MJ, PUM1, SRSF2, MFSD11, SNX3, ZMYM6, RTTN, WAPL,
CA11, ZNF446, FAM234B, PLK1, PRKCI, ENOX2, ZNF587, ZCWPW1, MEPCE, TRIM16, UBE2D1, MFN2, TOR1AIP2, FANCG, ERO1B, PRPF19, TRIM16L, ZFP90, INCENP, DYM, ZNF383, CLPX, TNPO2, MRPL19, TPR,
ODR4, ZSWIM8, ZNF586, C16orf86, TCOF1, ZNF324, BRMS1, SLF2, CLPP, ZNF548, SRSF11, USP40, PSMC3, WRN, PURG, EHMT2, C2, WASHC4, MAP2K6, ZNF74, PAK2, TRMT10A, MTTP, ENTREP3, ZNF304,
PEAK1, HMG20A, ZNF184, HEXIM1, LMAN2L, ARHGAP39, ZNF263, TLN1, CREB3, RPP21, SSR3, RNF10, PTOV1, C19orf81, CRNKL1, CFAP61, POMZP3, RAD52, PPIB, NUP93, ATP6V0B, SLC27A4, ATP5F1A, UCHL5, RO60,
OTUD4, ARL6IP1, TMEM150A, PAF1, LZTR1, LHPP, RPAIN, NUP88, ZNF547, TRAPPC2B, STAM, SELENOI, ADGRF3, DYNLL1, ZNF772, NEK11, ASTE1, LTO1, SMN2, SMN1, ZNF550, CCT8, STRN, RNMT, MIMS1,
SMIM11B, SMIM11, ZNF79, RABL3, GTF2E1, NR1D1, SLC35A1, ARMC5, ZNF850, FBXL19, FOXO4, DGCR8, TMEM147, SLC31A2, LRPPRC, GTSE1, NPL, ZNF260, POMT2, GSTZ1, AKAP8, GALK2, COPS2, ZCCHC7, C10orf143

Factor: ZNF143 (zinc finger protein 143)
